Transcription factor: ETV3L (ETS variant transcription factor 3 like)
Species: Homo sapiens
Database: ChEA3 tissue library, breast
Content: genes co-expressed with the factor in samples of this tissue

Co-expressed genes (300):
AMTN, OPRPN, HOXA7, TLX1, PRSS21, TRAJ54, IGKV1OR2-108, IL22, TRAJ49, TRAJ50, COX20P2, TRAJ44, CPA2, TRAJ30, IGKJ2, EBI3, OXER1, IGHV1-69-2, CCL22, SSBP3, FCRL4, GCSAM, CLLU1-AS1, AQP6, RP11-81H14.4,
CLEC4F, MROH7-TTC4, CTB-113I20.1, RP11-702M1.2, RP11-1057N3.2, SDR42E1P5, GPR15, TRAJ58, RP11-512N21.1, RP4-581O6.1, PRR27, AC018634.9, MCOLN2, GPR25, SLC5A6, RP11-242C24.3, STX8P1, SLC22A31, CD80, IL1R2, TRAJ57, TRAJ45, TLR9, HCG22, MEX3A,
CCR7, HIGD1AP13, OTX1, E4F1, TRAJ27, FTHL17, OR5AZ1P, TMEM132E, CLEC17A, TTC22, SMR3B, DDX11, ERICH3, CCL1, IL2RB, TSPAN11, TMEM131L, ZNF292, HAPLN3, B4GALNT4, CD300A, ETV6, DTNB, ARHGAP33, ABCA4,
RP11-958N24.2, HR, RP11-486B10.4, NENFP2, PHB1P19, TRAJ60, ZBTB32, MS4A1, ATXN7L1, RGMA, RP11-551L14.8, DOCK10, GAPDHP46, BCL11A, PCDH8, GPC2, COX6CP15, PNISR, RP13-75G22.1, TCF7L1, ROCK1, ATP13A1, OR9I2P, PLEKHG4B, TRAJ52,
ATN1, DTX1, KCNMB1, FAM86B3P, COQ8A, SLAMF7, RP11-484D2.3, LILRB1, AQP5, LARGE2, FCRL3, ODAM, CCND2, CCDC91, CTD-2318O12.1, IL27RA, BARX2, NELFA, LLNLF-191E4.2, FOXP4, RARS1P1, RLBP1, TRAJ36, TREX2, PIK3AP1,
MAP6, FIGLA, TRAJ59, IPCEF1, RP11-22B23.1, PIGZ, HLA-DQB1, ARHGAP30, EML3, PNMA3, PLEKHG2, FNBP1, CD48, KIF1A, CHIAP1, RGPD2, RP11-659P15.2, HLA-DPA3, HAAO, NPIPB3, RP11-428G5.1, PAX5, APOBEC3G, CASR, GRAMD1A,
RP5-1003J2.4, RYR1, LHX2, ZNF738, ITSN2, TNFRSF13B, BMS1P22, HAUS5, RBM38, RP11-52B19.1, LMAN1L, MOB3A, ODF2L, ARID4B, COL9A3, ZNF426, FDCSP, CLDN6, SASH3, DDX18P6, RP11-19P22.2, SH2B2, TLR10, LAG3, SNX20,
IGSF9, BOP1, PRSS51, RP11-231C14.4, MTND5P21, CASKIN1, DGKZ, TUBB2B, SGSM3, CPSF1, LAT2, RP11-416L21.2, SRSF11, NOP2, ANKRD11, ZNF707, KDM5A, NRBP2, VAX2, CAMK1D, PLPP2, PKD1P6, TRIM50, RP4-631H13.4, KB-1073A2.1,
HERC2P9, OPLAH, PGA4, OR5H8, PDCD1LG2, KMT2B, AC009313.2, ARHGEF10L, RP11-57A19.4, SEPTIN6, HMGB3P19, EHMT2, CASP8AP2, FBXO31, RP11-241I20.1, SPECC1L-ADORA2A, SIGLEC18P, KIAA1755, NPIPA1, ALG1L13P, AC009500.2, LCP1, DTHD1, AC114755.4, RASSF5,
CLK4, RP11-451O13.1, SBK1, YWHABP1, KMT2E, TRBV22-1, OR7E15P, PRRC2C, CD86, TRAJ4, DNM1P49, RP13-34L8.7, MTCO3P41, GFY, RP11-467J12.2, OR52P2P, RADIL, RP11-435I10.6, TPR, RP11-335E14.1, RP11-350G8.4, IL4I1, IRF8, AC012362.3, SNRPGP3,
OR10A2, OR7E1P, OR4F1P, RP11-260N14.1, AL022344.2, KCNQ2, CSPG4P5, RP11-431K24.2, SMIM8, CTC-431G16.3, RP11-645C24.4, DMD, NFYC, AC138647.1, IFNNP, FOXC1, MTATP6P21, RP11-347C12.8, RP11-2L13.1, SUB1P2, SCRIB, FEN1P1, RP11-810P12.1, RPL26P34, RP5-965K10.3,
PDE6C, RP11-126F18.2, BCL2L10, MARK2P13, PCNAP1, CTD-2197M16.1, ANGPTL6, BCL7A, ZNF93, RGP1, CYP4F24P, HLA-DQA1, HHIPL1, ST13P5, RP11-146P2.1, AGAP6, TEAD3, DUX4L7, CD226, HNRNPCL3, ACTR3P3, ATRX, OR2L3, SULT4A1, SMO
